Norovirus Hu/GII-4/CGMH18/2008/TW major viral capsid protein (gene: VP1)
Homo sapiens, Enrichr library Virus-Host PPI P-HIPSTer 2020

Set type: human proteins that interact, or are predicted to interact, with a virus or viral protein
Resource: http://phipster.org/

Genes (59):
- AP2A1 (adaptor related protein complex 2 subunit alpha 1)
- APP (amyloid beta precursor protein)
- ARHGEF4 (Rho guanine nucleotide exchange factor 4)
- ATM (ATM serine/threonine kinase)
- B2M (beta-2-microglobulin)
- BAG3 (BAG cochaperone 3)
- BRCA1 (BRCA1 DNA repair associated)
- CD8A (CD8 subunit alpha)
- CDK2 (cyclin dependent kinase 2)
- CSNK2A1 (casein kinase 2 alpha 1)
- CTNNB1 (catenin beta 1)
- EGFR (epidermal growth factor receptor)
- ELAVL1 (ELAV like RNA binding protein 1)
- ENO1 (enolase 1)
- EP300 (EP300 lysine acetyltransferase)
- ERBB2 (erb-b2 receptor tyrosine kinase 2)
- ERBB3 (erb-b2 receptor tyrosine kinase 3)
- EZR (ezrin)
- FN1 (fibronectin 1)
- GRB2 (growth factor receptor bound protein 2)
- GRK2 (G protein-coupled receptor kinase 2)
- GSK3B (glycogen synthase kinase 3 beta)
- HLA-A (major histocompatibility complex, class I, A)
- HSPA5 (heat shock protein family A (Hsp70) member 5)
- IGSF8 (immunoglobulin superfamily member 8)
- ITGA4 (integrin subunit alpha 4)
- KIR3DS1 (killer cell immunoglobulin like receptor, three Ig domains and short cytoplasmic tail 1)
- LGALS1 (galectin 1)
- LILRB1 (leukocyte immunoglobulin like receptor B1)
- LILRB2 (leukocyte immunoglobulin like receptor B2)
- MSN (moesin)
- NFKB1 (nuclear factor kappa B subunit 1)
- NPM1 (nucleophosmin 1)
- PIK3R1 (phosphoinositide-3-kinase regulatory subunit 1)
- PSMB6 (proteasome 20S subunit beta 6)
- PSMB9 (proteasome 20S subunit beta 9)
- RELA (RELA proto-oncogene, NF-kB subunit)
- SFN (stratifin)
- SQSTM1 (sequestosome 1)
- SRC (SRC proto-oncogene, non-receptor tyrosine kinase)
- STAT1 (signal transducer and activator of transcription 1)
- STAT3 (signal transducer and activator of transcription 3)
- SUMO1 (small ubiquitin like modifier 1)
- SUMO2 (small ubiquitin like modifier 2)
- TARS1 (threonyl-tRNA synthetase 1)
- TERF1 (telomeric repeat binding factor 1)
- TERF2 (telomeric repeat binding factor 2)
- THBS1 (thrombospondin 1)
- TRIB3 (tribbles pseudokinase 3)
- TRIM21 (tripartite motif containing 21)
- UBC (ubiquitin C)
- UBD (ubiquitin like modifier D)
- VCAM1 (vascular cell adhesion molecule 1)
- YWHAB (tyrosine 3-monooxygenase/tryptophan 5-monooxygenase activation protein beta)
- YWHAE (tyrosine 3-monooxygenase/tryptophan 5-monooxygenase activation protein epsilon)
- YWHAG (tyrosine 3-monooxygenase/tryptophan 5-monooxygenase activation protein gamma)
- YWHAH (tyrosine 3-monooxygenase/tryptophan 5-monooxygenase activation protein eta)
- YWHAQ (tyrosine 3-monooxygenase/tryptophan 5-monooxygenase activation protein theta)
- YWHAZ (tyrosine 3-monooxygenase/tryptophan 5-monooxygenase activation protein zeta)
